microRNA set: positive regulation of potassium ion transmembrane transporter activity (GO:1901018)
Species: Mus musculus
Database: miEAA, GO Annotations indirect mature

microRNAs (19):
- mmu-miR-190a-5p
- mmu-miR-15a-5p
- mmu-miR-124-3p
- mmu-miR-26a-5p
- mmu-miR-297a-5p
- mmu-miR-324-3p
- mmu-miR-466i-5p
- mmu-miR-425-5p
- mmu-miR-3065-5p
- mmu-miR-466l-5p
- mmu-miR-466d-5p
- mmu-miR-541-5p
- mmu-miR-34b-5p
- mmu-miR-223-3p
- mmu-miR-466k
- mmu-miR-19b-3p
- mmu-miR-7b-5p
- mmu-miR-9-5p
- mmu-miR-149-5p
